ZFHX2 (zinc finger homeobox 2)
Homo sapiens, ChEA3 tissue library, urinary

Content: genes co-expressed with the factor in samples of this tissue

Co-expressed genes (300):
SLC25A41, NAIF1, KLF2P4, ARID1A, SYT5, LEP, RP11-454H13.1, AC019109.1, ATXN2, RAD54L2, PNLIPRP1, ZNF497, SOCS5P4, RD3, SAMD4B, RP11-296E7.1, BORCS8, RYKP1, RP5-966M1.4, RP11-382D8.5, AC073065.3, EPN1, MECP2, ZFR2, AK9,
BEND3P2, KAT7, POLR2J4, ZIM3, KIAA1958, CCL16, SYNPO2L, RP5-961K14.2, TMEM78, LPO, AC087163.2, SMARCC2, PROSER3, C19orf47, FCN1, FRMPD3, CCDC38, TAF1L, FBXL18, HINT3, CTD-2192J16.17, DGKB, SEC14L4, RP11-173G21.1, C2CD2L,
TUBGCP4, TVP23C, OR1AB1P, ACTG1P9, EEF1A1P29, GARRE1, TNRC6A, DDX19A, GID4, SUDS3, RP11-294O2.1, LA16C-431H6.6, RP11-544A12.5, CTC-325H20.7, GMEB1, CFAP97D1, NCOR1, NCBP3, NEK9, PDCD6IPP2, AKAP10, IFT81, RP11-288H12.3, CACNA1A, CACNG8,
RP11-618P17.4, NLGN3, USP4, KCNJ14, OPA3, EIF3EP2, RPH3A, AC083899.1, MARCHF9, GNG4, SCAMP4, MTND1P9, OR52W1, TAF4, PKMP1, OSBPL6, SIAE, PLCXD1, TTLL10, ZNRF3, DAPK2, RSPH3, WDR97, CLCN3P1, CTD-2410N18.5,
CLK3, NIM1K, HMGB1P39, ZNF445, CTC-232P5.4, KLHDC4, BRD4, RP11-124D2.7, RILPL1, KRT8P29, AC006509.7, POMT2, MSS51, AL353898.1, NDST4, RP11-47F1.1, DNAJC7, PBOV1, INPP5E, PRKN, NRDE2, ZNF90P3, AOC2, ELAVL1, RP11-328C8.2,
HSP90AB7P, ING5, CTB-52I2.4, KIF18B, CHST12, SLC26A4, COG8, RP11-506H20.2, AC074019.2, MAP3K15, FAM120C, ZBTB3, GABPB2, AC110926.4, ITGA2B, SNX19P2, RP1-296G17.3, MILR1, RP11-34P1.1, RP11-722G7.1, TSPAN10, PHF12, RPL21P135, HNRNPMP1, CA5A,
RP11-446E9.1, ARIH1, GATAD2B, AC068044.1, RP11-266I3.1, RNFT2, ACTN4P1, ARHGAP42P4, IZUMO1, NUS1P1, RP13-198D9.4, FKBP9P1, RP5-859M6.1, SBF1P1, C2orf80, ATP2B3, PTGR2, RP11-606M12.1, ZNF625, ZNF419, CCT6A2P, IAPP, NOL9, AC109631.1, CELA2A,
TRIM73, XXBAC-BCX105G6.12, ZIK1P1, KANSL1, VTI1A, DBF4B, RBMY2FP, RPS20P22, ZSCAN22, AC009967.3, DZANK1, SCN2B, HNRNPA3P1, RPL7P57, MYL10, NBR2, SNRPD1, TMC1, RP4-764D2.1, HEATR9, IRGQ, HNRNPLP2, PCDH11X, PSPN, XPOTP1,
STMND1, CATSPERD, HNRNPH1P2, ENTR1P2, STRC, ABCF2P1, ACTG1P17, RP11-791G16.2, TNRC18P2, CYP3A43, BTBD6P1, SRCAP, AC005014.5, BPIFB5P, LY6G5B, CTD-2620I22.2, AP003068.18, ZNF766, PRMT1P1, RP11-366I13.3, TAF8, HSPE1P10, GRK6P1, RP11-492D6.3, GREB1,
COX6B2, PTMAP1, ITGB1BP2, PIPSL, CTBP2P7, AC111200.2, ATF4P1, ATF4P2, ANP32AP1, ZNF891, ZNF713, IBA57, MYCBPAP, HNRNPA1P43, THUMPD3P1, PRDM16, PEX26, METTL16, DPP3P1, PFN1P1, RP1-303A1.1, ASGR1, RP5-934G17.6, TNRC6C, DHX9P1,
CLUHP6, PLEKHA3P1, C3orf70, CABP4, KLHL35, R3HDM1, EEF1A1P38, SYT12, RP11-449H3.1, NPM1P6, CD22, LETM1P2, AP1M1, LSMEM1, TBX4, AC108925.1, AKAP17BP, LY6G5C, RP11-333E13.4, AMD1P4, RP11-444E17.6, EPHA10, RP11-347J14.4, RPL5P30, VTI1BP4,
PRPSAP1, DAZAP1, NAA40, HIF1AN, RPS19P1, CTD-2647E9.1, KRT18P4, ARPIN, RP11-1016B18.1, RP11-364L4.1, FAM131A, RPS4XP20, TUBB8, CHCHD4P4, KLHL32, FGF22, AGO3, TRAPPC5, RP11-78H18.2, RPEP4, METTL2B, GATD1, NANOG, HNRNPH1P3, ORAI2
